# ETV4 (ETS variant transcription factor 4)

Organism: Homo sapiens
Source: ChEA3 tissue library, retina
Content: genes co-expressed with the factor in samples of this tissue

Co-expressed genes (300):
MICB, PGAM1P7, STK10, CKLF, SMAGP, MEAK7, TRIM7, SSRP1, CHEK2, SKA1, GPT2, PUS1, MTG2, NFKBID, OAS3, HOXB7, SUV39H1, APOBEC3B, GART, SYT12, PRR11, MYEOV, UBASH3B, ANKLE2, NAP1L4P1,
MYO19, ADGRE5, NCAPG2, TAP2, HAUS8, NOP2, TARS1, NAGPA, IL27RA, PAX9, SP140L, CD37, PPARG, CLIC1, ZFP64, SLC1A5, KLHDC4, CLDN16, POU5F1, RP11-204C16.4, NSUN2, BATF3, SMURF2, LAMB3, ZC3H18,
ARHGAP29, CHAF1B, YARS1, RANGAP1, PDCD6, VWDE, SLC25A37, ULBP1, SPC24, SATB2, CGAS, PLP2, SLC23A3, NPR1, CCT5, ISG20, SACK1D, ITPR3, RP13-39P12.2, ARHGAP27, FCHSD1, P2RX5, TRIM25, FRMD8, NDE1,
TMEM63A, WDR55, KIF18B, URB1, DFFA, SHCBP1, NOC2L, RECQL4, WDR4, MTHFD1, ASL, TPX2, CMTM1, SLC8B1, NTAN1, ACOT9, WDR77, TRMU, LRP5L, CDC25B, POLD1, TRMT2B, CDC45, ARRDC2, SF3A3P1,
CENPM, AP1S1, ADAT1, PA2G4, CDT1, TPM3P1, SP6, RCC1, DDX27, PFN1, DBF4B, GCN1, RAD51, KIF2C, CXorf38, APOBEC3D, TRIM14, TK1, ATP8B3, CHST7, TNNT1, DNMT1, RP11-33O4.2, ABCC3, HRH1,
NIP7, AK2, DUXAP9, CPNE2, SLC9A5, MAVS, ATG101, RHEBL1, PROCR, CENPN, CARS1, RFWD3, PLAUR, HELZ2, CTB-75G16.1, TSR1, ESPL1, ORC1, TLR6, TCF19, VSIG10, GINS4, VDR, NFKB2, SHC1,
DNAJA3, PSMD9, TWF2, MYBL2, KRT18P12, TRIP13, ARPC1B, UTP4, ORC6, MT1JP, OSCAR, CASP8, RP11-139E19.2, PA2G4P4, ESYT1, RAP1B, BRD9, ECE1, RBMS2, PSORS1C1, SF3B3, PRXL2C, ETS1, CENPI, MID1IP1,
ANAPC7, RAPGEF3, TRPM4, FDPSP7, NCAPD2, PNP, CTAGE4, EFHD2, C10orf55, ZNF707, AURKB, MARS1, SLFN13, NABP2, TBXA2R, FMNL3, DENND3, ARHGEF5, MICAL2, EIF5A, CASP4, FANCA, PCLAF, IFNAR2, PDGFB,
NNT, LAT2, GNB1L, TRIM38, CYP2F1, MLKL, TMPRSS9, TTPAL, GPRC5D, ITPRIPL2, OSMR, SLC25A43, MTHFD1L, TIPE1, SLC6A16, FKBP1A, GJC1, ICOSLG, HOXD4, TMEM40, RBPMSLP, BAIAP2L1, RAD21L1, ABC13-47488600E17.1, NNMT,
TRAF2, MELK, FANCD2, TNFSF15, CKS1B, PPFIBP1, ERRFI1, RBPJL, CYB5B, SERPINB8, GINS1, RP5-1099D15.1, ZC3H12A, APOBEC3C, RPS5P2, CIT, HOXC6, TMEM200B, PRKAA1, GNL3L, DIAPH1, PDF, ENO1, ATP6V0CP1, ANO6,
SLC35F2, RNASEH2A, CEP72, OTULIN, CLPTM1L, FTSJ1, RPSAP52, SQOR, TEP1, ANXA2R, IQGAP3, VASP, GINS3, SHMT1, RP11-198M15.1, QPCTL, RPS6KA1, PRKAG2, IRF1, TONSL, CTD-2116N17.1, HASPIN, DDX19A, S100A6, DUSP5P1,
EHBP1L1, BIRC3, KIF4A, ITGAE, LIF, ERCC6L, GRB14, NDUFA9P1, HES7, TMEM44, HOXC9, SNX7, ZSCAN22, CLDN4, SHMT2, PSMB9, HOXD11, ADGRG6, SRGAP1, SAE1, TNFRSF10A, PLEKHH3, BMS1P22, CPNE1, EEF1AKMT3
